dorsal/ventral axis specification
Xenopus laevis, Gene Ontology annotations

The establishment, maintenance and elaboration of the dorsal/ventral axis. The dorsal/ventral axis is defined by a line that runs orthogonal to both the anterior/posterior and left/right axes. The dorsal end is defined by the upper or back side of an organism. The ventral end is defined by the lower or front side of an organism.

Identifier: GO:0009950
Synonyms: dorsal-ventral axis specification; dorsoventral axis specification
Parent terms: is a axis specification; part of dorsal/ventral pattern formation
Aspect: biological process
Evidence codes: IEA electronic annotation; IGI genetic interaction; IMP mutant phenotype

Genes annotated directly (11):
- lrrfip2.L (leucine rich repeat (in FLII) interacting protein 2 L homeolog): acts upstream of or within, IMP PMID:15677333
- nodal2.L (nodal homolog 2 L homeolog): acts upstream of or within, IMP PMID:16860542
- dvl2.L (dishevelled segment polarity protein 2 L homeolog): acts upstream of or within, IMP PMID:7600981
- wnt11b.L (wingless-type MMTV integration site family, member 11B L homeolog): acts upstream of or within, IGI with fzd7.L PMID:10751186; IGI with fzd7.L PMID:15797385; IMP PMID:15797385; IGI with UniProtKB:Q9DFH4 PMID:17202189; 2 more
- fzd7.L (frizzled class receptor 7 L homeolog): acts upstream of or within, IMP PMID:10751186; IMP PMID:11477687
- frat2.S (FRAT regulator of Wnt signaling pathway 2 S homeolog): acts upstream of or within, IMP PMID:9635432
- nodal5.L (nodal homolog 5 L homeolog): acts upstream of or within, IMP PMID:16860542
- nodal.L (nodal growth differentiation factor L homeolog): acts upstream of or within, IMP PMID:16860542
- fzd7.S (frizzled class receptor 7 S homeolog): acts upstream of or within, IMP PMID:11477687
- rspo2.L (R-spondin 2 L homeolog): acts upstream of or within, IMP PMID:33149137; IEA
- mdfic.S (MyoD family inhibitor domain containing S homeolog): acts upstream of or within, IMP PMID:11238923; IMP PMID:15923623
